Organism: Homo sapiens
Source: Enrichr library Rare Diseases AutoRIF Gene Lists
Set type: genes associated with a disease
Resource: https://amp.pharm.mssm.edu/geneshot/

Genes (113):
SLC19A1, CD44, ABO, DR1, KY, HLA-DRB1, ARC, MTRR, BAD, C9, ADORA2A, PADI2, ABCB1, CR1, ATM, GRK4, TBX21, IL4R, CA1, IL22, LUM, CD83, TYMS, DLX5, LIPA,
AHRR, CD274, CD59, PDCD1LG2, TNF, CYP1A1, CYP19A1, AHR, ADORA3, HLA-B, ABCG2, POLE, SP7, CD1A, CD33, MIF, MKI67, GGH, ANG, TLE5, NODAL, POMC, CYP17A1, SLN, MBP,
MMP3, HLA-DQB1, BOLL, IFNG, IL23R, PGM1, GAPDH, POR, IL10, CD14, VWF, ADORA1, IL13, SPN, HLA-A, ABCC1, GPI, GLA, ACP5, FOXP3, ICAM1, CFP, CAST, IL6, PIP,
C3, ACR, IL17C, IL17A, CD163, IDO1, PALM, FPGS, IL15, CD4, CRP, PDCD1, MTR, TSHR, TNN, RUNX2, CEL, ADORA2B, IL17F, MTHFR, ITCH, GALE, RHO, CD34, PDC,
SMARCB1, MAL, CIC, CD68, NOS2, HP, SPP1, IL1RN, TGFB1, C4B, APOB, BCR, IL18

Set: Rheumatoid nodulosis
